# stage, cervical cancer

Organism: Homo sapiens
Source: DisGeNET, all sources
Class: Neoplastic Process

Score below 0.1, mostly text-mined (48):
KRT19, TP53, VEGFA, EZR, SMUG1, ATM, CCND1, BDNF, CDK1, CDKN1A, CPE, EGF, NR2F6, ESR1, GPER1, PDIA3, HIF1A, IL6, MDK, MIF, MMP9, MRC1, MSH2, MT-CO2, PIK3CA,
PTGS2, PTN, SIPA1, SIX1, SLC9A1, TERF2, VEGFC, TBPL1, GOSR1, B3GNT3, KHDRBS1, TRIM29, RRM2B, GINS2, KRT20, DLL4, URGCP, EIF5A2, SLC12A9, MIR145, CISD2, MIR526B, MTCO2P12

UMLS: C0280232
